Organism: Homo sapiens
Source: ChEA3 tissue library, lymphatic
Content: genes co-expressed with the factor in samples of this tissue

Co-expressed genes (300):
FAM110B, CRHBP, SIGLEC11, ADRA1A, KAZN, CCM2L, SIGLEC12, PPBP, CFAP91, MAFB, P2RY13, RNF175, CR1, PCDH17, CD163L1, PDGFRA, ITGA2B, P2RY6, NOS3, CD177, VCAM1, MS4A7, CCL24, CSF1R, LAMC3,
LILRB2, TLX1, LRRC25, C1QB, OR5AO1P, RP11-61D1.2, STAB2, SPATA20P1, MCTP2, ADAMTS5, DAAM2, AIF1L, ADORA1, SLC40A1, CDH4, TNS3, SDK1, PITPNM3, TLR8, EXTL1, RP13-52K8.1, AC233755.1, TMEM26, ITGA1, CH17-60O17.5,
CD163, OLFML2A, SIGLEC9, LILRA1, LILRB3, RGL1, TUBB1, PEAK1, ITGA9, PRR5L, LAMA2, AFAP1L2, SIRPB2, PCSK6, IGHV4-28, IGHV4-59, IGHV3-72, RBM47, CROCC2, PIK3AP1, NUP58P1, ARHGEF40, CTD-3088G3.8, SIGLEC8, NAV3,
LRRC4, IRAK3, LIPA, PTPRB, CD5L, SUCNR1, KCNJ5, RP11-1057N3.2, CMKLR1, ABLIM2, LILRB5, RPL23AP82, OR5AK3P, CTNND2, NAIP, APLNR, GP1BB, LILRA6, TMCC3, MPEG1, FAM157A, MYO7B, OR5BP1P, MEFV, ARHGAP28,
EPHA8, FAM153A, PLEKHO2, LRP4, WSCD1, PDLIM2, C2CD2, PTEN, VSTM2L, OLFM4, GPR88, FAM153B, NDST1, PTH1R, VNN2, NR5A1, FPR1, SIGLEC16, C1QC, ETS2, RTN1, SLC16A9, SNTG1, ZNF564, LMAN1L,
IGHV3-66, TMTC1, CD302, MGAM, IL17RA, SERPINA5, CALHM6, RP11-494K3.2, IFNAR2, KCNJ10, SLC38A6, OR5AK2, ADGRE2, TSHZ3, NLRP12, KCNJ5-AS1, RPH3AL, JDP2, KCNE3, TAC1, NLRC4, MMP8, OAZ2, WDFY3, SIGLEC14,
NBPF17P, ACKR5, PCDH7, SNX18, CLIC5, CH17-262H11.1, RPS12P24, OR5G1P, PTPRG, GUCY1A2, RP11-648L3.1, RGS18, FAM27E3, LILRA5, RP11-210K20.6, TCHH, SIGLEC10, RP11-759A9.2, AP3B2, PGA5, CEACAM4, RNF150, PF4, FIGN, JPH4,
RPS10P3, PTGER4P2, RP11-278J20.2, SDC3, AC104651.3, NKX2-5, SYNE1, KRT18P22, RP11-848G14.2, ADGRL2, INSR, MCOLN1, RAPH1, ADAD2, CARD14, PPP1R42, SNX18P4, IGHV4-61, HRH2, MEIS1, RAPGEF5, DMXL2, LTF, SEMA3D, RP11-211G3.2,
RP11-231C18.3, IGHV3-23, IL34, RP1-229K20.8, GAPDHP68, NCK2, RP11-136F16.2, NKX2-3, GJA5, GFRA2, CXCR1, CXCR2P1, IGHV3-52, PAPLN, SCRT2, RP11-676B18.2, SH3BP2, FADS2B, EIF4A1P1, RNF135, RP11-807H22.6, RPL21P122, AP2A2, CLEC4F, MESTP1,
HCK, PTPRH, AP000721.4, P3H2, PYGL, APOBEC3A, MBL1P, TAFA2, CNN3P1, KIF13B, FTH1P26, HSFX1, ADRA1B, CASP5, IGHV3OR16-12, RP11-428G5.4, NACC2, COXFA4L2, TLR2, VASH1, SLCO2B1, SLC25A6P6, RP11-215G15.4, ZNF736P8Y, TRAF6P1,
RP11-510I21.1, XXBAC-B562F10.12, PTGES3P3, RMDN2, CXorf58, PLXNB2, WDR86, AC012066.1, TAS2R64P, FXYD6, CHRNA7, SLC9A9, RTL1, PABPC1P10, RP4-791C19.1, FCGR3B, RP3-514P16.1, COL8A2, RP5-935K16.2, AC104389.32, NCAPD2P1, BAALC, U91328.2, TRAPPC3L, DPYD,
AC016716.1, RP11-1305N21.3, SLC7A7, RP11-51L5.7, DENND2B, SLC9C2, NRG1, ADAP2, RP11-314A15.2, RNF5P1, RP11-347H15.2, ADAM32, LRP1, UBE2L5, AC020983.5, RP4-809F18.1, SLC8A1, ZNF442, HNRNPA1P12, RBM22P3, NRP1, AC019070.1, ENPEP, EIF4E3, GATA6

Transcription factor: SPIC (Spi-C transcription factor)
